Organism: Homo sapiens
Source: miEAA, miRWalk Pathways mature

microRNAs (105):
hsa-let-7a-5p, hsa-let-7b-5p, hsa-let-7c-5p, hsa-let-7f-5p, hsa-miR-1-3p, hsa-miR-100-5p, hsa-miR-103a-3p, hsa-miR-106a-5p, hsa-miR-106b-5p, hsa-miR-122-5p, hsa-miR-1229-3p, hsa-miR-124-3p, hsa-miR-125a-5p, hsa-miR-125b-5p, hsa-miR-128-3p, hsa-miR-1292-5p, hsa-miR-1296-5p, hsa-miR-1307-3p, hsa-miR-130b-3p, hsa-miR-130b-5p, hsa-miR-132-3p, hsa-miR-133a-3p, hsa-miR-133b, hsa-miR-134-5p, hsa-miR-137-3p,
hsa-miR-140-3p, hsa-miR-140-5p, hsa-miR-146a-5p, hsa-miR-146b-5p, hsa-miR-149-5p, hsa-miR-150-5p, hsa-miR-155-5p, hsa-miR-15a-5p, hsa-miR-16-5p, hsa-miR-17-5p, hsa-miR-181a-5p, hsa-miR-181b-5p, hsa-miR-181d-5p, hsa-miR-182-5p, hsa-miR-185-5p, hsa-miR-186-5p, hsa-miR-18a-5p, hsa-miR-192-5p, hsa-miR-193b-3p, hsa-miR-194-5p, hsa-miR-197-3p, hsa-miR-199b-5p, hsa-miR-19a-3p, hsa-miR-19b-3p, hsa-miR-200b-3p,
hsa-miR-200c-3p, hsa-miR-203a-3p, hsa-miR-204-5p, hsa-miR-20a-5p, hsa-miR-21-5p, hsa-miR-210-3p, hsa-miR-211-5p, hsa-miR-214-3p, hsa-miR-215-5p, hsa-miR-218-5p, hsa-miR-22-3p, hsa-miR-221-3p, hsa-miR-222-3p, hsa-miR-23a-3p, hsa-miR-23b-3p, hsa-miR-24-3p, hsa-miR-25-3p, hsa-miR-26a-5p, hsa-miR-26b-5p, hsa-miR-27a-3p, hsa-miR-296-3p, hsa-miR-29a-3p, hsa-miR-29b-3p, hsa-miR-30a-3p, hsa-miR-30c-5p,
hsa-miR-31-5p, hsa-miR-32-5p, hsa-miR-324-5p, hsa-miR-331-3p, hsa-miR-335-5p, hsa-miR-34a-5p, hsa-miR-34b-5p, hsa-miR-365a-3p, hsa-miR-374a-5p, hsa-miR-375-3p, hsa-miR-378a-5p, hsa-miR-421, hsa-miR-423-5p, hsa-miR-425-3p, hsa-miR-429, hsa-miR-484, hsa-miR-488-5p, hsa-miR-524-5p, hsa-miR-590-3p, hsa-miR-605-5p, hsa-miR-615-3p, hsa-miR-625-5p, hsa-miR-7-5p, hsa-miR-744-5p, hsa-miR-877-3p,
hsa-miR-9-5p, hsa-miR-92a-3p, hsa-miR-935, hsa-miR-98-5p, hsa-miR-99b-5p

microRNA set: WP706 SIDS Susceptibility Pathways
